# striated muscle cell

Organism: Danio rerio
Source: ZFIN single-gene phenotypes, by affected structure or process
Aspect: zebrafish anatomy
Further genes annotated only to more specific terms: 304

Muscle cell which has as its direct parts myofilaments organized into sarcomeres.

Genes whose perturbation gives this phenotype (2):
- pgm5 (phosphoglucomutase 5): (myofibril disorganized) WT + MO1-pgm5 ZDB-PUB-140626-2; (Z disc misaligned with striated muscle cell Z disc) WT + MO1-pgm5 ZDB-PUB-140626-2; (misaligned with striated muscle cell) WT + MO1-pgm5 ZDB-PUB-140626-2; 2 more
- tpcn2 (two pore segment channel 2): (decreased width) WT + MO1-tpcn2 + MO4-tp53 ZDB-PUB-170410-9; (decreased width) WT + MO2-tpcn2 + MO4-tp53 ZDB-PUB-170410-9; (increased length) WT + MO2-tpcn2 + MO4-tp53 ZDB-PUB-170410-9; 7 more

Identifier: ZFA:0005784
Parent terms: is a muscle cell
Child terms with annotated genes: skeletal muscle cell (218); cardiac muscle cell (111)
